# Prrx1 (paired related homeobox 1)

Organism: Mus musculus
Source: TFLink, small- and large-scale evidence

Targets (4):
Ckm Sox9 Tgfb3 Tnc
